Organism: Homo sapiens
Source: Harmonizome
Gene-disease associations sourced from curated repositories, GWAS catalogues, animal models and the scientific literature

Inverted Urothelial Papilloma: FGFR3, TP53
Vertebral Artery Hypoplasia: PCYT1A
Metastatic Thymic Carcinoma: KIT
Defensive Aggression: AVP
Alphaviral Infection: CCR2, CD74
Transient Situational Disturbance: HDAC5
Trisomy 1Q Syndrome: CASP1, CES2, KRT20, MS4A1
Fetal Abnormality: AFP, DHCR7
Nonerosive Arthritis: ENO1, LRBA
Serous Cystadenoma Of Ovary: CCN1, NANOG, PIK3CA, SRY, TNFSF10
Mild Expressive Language Delay: ACADL
Malignant Vipoma: CXCR4, MSH2, SMUG1, SST, VIP
Lateral Sinus Thrombosis: MTHFR
Euthymic Mood: PREP
Congenital Absence Of Part Of Brain: TUBB2B, ZIC1
Multiple Disability: IFIH1, LAD1
Aicar Transformylase Inosine Monophosphate Cyclohydrolase Deficiency: ATIC
Abscess Of Breast: SMAD4
Factor I Deficiency Disease: CFI
Granulomatous Cholangitis: PYCARD, STS
Myoclonic Cerebellar Dyssynergia: GOSR2
  OMIM mapping confirmed by DO. [SN]. (Human Disease Ontology, DOID_12707)
Myelin Tomacula: PMP22
Lamellar Pulverulent Cataract: GJA8
Granulomatous Dermatitis: BRAF
Chronic Esophagitis: CDKN2A, TP53
Boomerang Dysplasia: FLNB
  OMIM mapping confirmed by DO. [SN]. (Human Disease Ontology, DOID_0050680)
Sciatic Nerve Compression: STAT3
Difficulty Adjusting From Light To Dark: CACNA1F
Polyneuropathy, Hearing Loss, Ataxia, Retinitis Pigmentosa, Cataract Syndrome: ABHD12
Lack Of Satiety: MC4R

Collection: DisGeNET Gene-Disease Associations
